hunched posture
Mus musculus (genes given as human orthologs), Harmonizome dataset MPO Gene-Phenotype Associations

stooped low with the limbs pulled in close to the body and arched back (Mammalian Phenotype Ontology, MP_0001505)

Link: http://www.informatics.jax.org/searches/Phat.cgi?id=MP:0001505
Set type: phenotype
Association: gene-phenotype associations from phenotyping studies of knockout mice
Measurement: association by various assays depending on phenotype

Genes (79):
ABCG5, ACHE, APC, APRT, ATP7A, ATP8A2, BCS1L, BDNF, BTD, CASK, CC2D1A, COL5A2, CTNNB1, CYLD, DCR, DNM1, DRD1, DRD2, EBF2, EIF2AK3, ENPP1, FBN1, FCGR2B, FOXA2, FOXP3,
FSHR, FZD4, GABRA1, GABRG2, GRM1, HOXA4, HTR2C, HTRA2, IL2, ILK, KAT2A, KAT6A, KCNN2, KMT2A, LMNA, LRP4, LYZ, MAOA, MCM2, MCOLN1, MYBL1, MYCBP2, NDUFS4, NFKB2, NLRP6,
NMNAT2, NPR3, NTF3, OPA3, PBX1, PDSS2, PRF1, PSIP1, PTPN2, RAB27A, RAF1, RB1, RELB, SCD, SCN8A, SLC17A6, SLC17A7, SLC25A12, SLC32A1, SLC7A10, SMPD1, STX11, TGFB1, TIMP3, TK1,
TPP1, TRAK1, VIPR1, ZMPSTE24
